generalized epilepsy with febrile seizures plus
Homo sapiens, Harmonizome dataset DISEASES Text-mining Gene-Disease Association Evidence Scores

An idiopathic generalized epilepsy that is characterized by febrile seizures often with accessory afebrile generalized tonic-clonic seizures with childhood onset. (Human Disease Ontology, DOID_0060170)

Set type: disease
Association: gene-disease associations from automated text-mining of biomedical literature
Measurement: association by text-mining

Genes (44):
SCN1A, SCN1B, GABRG2, SCN3A, SCN8A, SCN2A, GABRD, KCNQ2, KCNQ3, SCN4A, ME2, EFHC1, TAAR5, ADGRV1, MTMR7, PTPRB, MTMR9, GABRA1, STX7, CHRNB2, NFASC, ATP6V1B2, SGCZ, BRD2, LGI1,
PTPRZ1, SCN2B, NFU1, PCDH19, CHRNA4, CACNA1H, CLCN2, PRRT2, ARX, SCN9A, ANKH, GABRB3, KCNA1, WARS1, ATP1A2, SARS1, EPM2A, TNC, FBXO17
